Organism: Mus musculus (genes given as human orthologs)
Source: Harmonizome dataset WikiPathways Pathways
Set type: pathway

Genes (74):
- FAU (FAU ubiquitin like and ribosomal protein S30 fusion)
- RPL10 (ribosomal protein L10)
- RPL10A (ribosomal protein L10a)
- RPL11 (ribosomal protein L11)
- RPL12 (ribosomal protein L12)
- RPL13 (ribosomal protein L13)
- RPL13A (ribosomal protein L13a)
- RPL15 (ribosomal protein L15)
- RPL17 (ribosomal protein L17)
- RPL17-C18orf32 (RPL17-C18orf32 readthrough)
- RPL18 (ribosomal protein L18)
- RPL18A (ribosomal protein L18a)
- RPL19 (ribosomal protein L19)
- RPL21 (ribosomal protein L21)
- RPL22 (ribosomal protein L22)
- RPL24 (ribosomal protein L24)
- RPL26 (ribosomal protein L26)
- RPL27 (ribosomal protein L27)
- RPL27A (ribosomal protein L27a)
- RPL28 (ribosomal protein L28)
- RPL3 (ribosomal protein L3)
- RPL30 (ribosomal protein L30)
- RPL31 (ribosomal protein L31)
- RPL32 (ribosomal protein L32)
- RPL34 (ribosomal protein L34)
- RPL35 (ribosomal protein L35)
- RPL35A (ribosomal protein L35a)
- RPL36 (ribosomal protein L36)
- RPL36AL (ribosomal protein L36a like)
- RPL37 (ribosomal protein L37)
- RPL37A (ribosomal protein L37a)
- RPL38 (ribosomal protein L38)
- RPL39 (ribosomal protein L39)
- RPL4 (ribosomal protein L4)
- RPL6 (ribosomal protein L6)
- RPL7 (ribosomal protein L7)
- RPL7A (ribosomal protein L7a)
- RPL8 (ribosomal protein L8)
- RPL9 (ribosomal protein L9)
- RPLP0 (ribosomal protein lateral stalk subunit P0)
- RPLP2 (ribosomal protein lateral stalk subunit P2)
- RPS10 (ribosomal protein S10)
- RPS11 (ribosomal protein S11)
- RPS12 (ribosomal protein S12)
- RPS13 (ribosomal protein S13)
- RPS14 (ribosomal protein S14)
- RPS15 (ribosomal protein S15)
- RPS15A (ribosomal protein S15a)
- RPS16 (ribosomal protein S16)
- RPS17 (ribosomal protein S17)
- RPS18 (ribosomal protein S18)
- RPS19 (ribosomal protein S19)
- RPS2 (ribosomal protein S2)
- RPS20 (ribosomal protein S20)
- RPS21 (ribosomal protein S21)
- RPS23 (ribosomal protein S23)
- RPS24 (ribosomal protein S24)
- RPS25 (ribosomal protein S25)
- RPS26 (ribosomal protein S26)
- RPS27A (ribosomal protein S27a)
- RPS28 (ribosomal protein S28)
- RPS29 (ribosomal protein S29)
- RPS3 (ribosomal protein S3)
- RPS4Y1 (ribosomal protein S4 Y-linked 1)
- RPS5 (ribosomal protein S5)
- RPS6 (ribosomal protein S6)
- RPS6KA1 (ribosomal protein S6 kinase A1)
- RPS6KA2 (ribosomal protein S6 kinase A2)
- RPS6KA3 (ribosomal protein S6 kinase A3)
- RPS6KB2 (ribosomal protein S6 kinase B2)
- RPS7 (ribosomal protein S7)
- RPS8 (ribosomal protein S8)
- RPSA (ribosomal protein SA)
- ZBTB11 (zinc finger and BTB domain containing 11)

Gene set: Cytoplasmic Ribosomal Proteins(Mus musculus)
Link: http://www.wikipathways.org/instance/WP163_r78425
